# B cell receptor complex (GO:0019815)

Organism: Rattus norvegicus
Source: miEAA, GO Annotations indirect mature

microRNAs (1):
- rno-miR-542-3p
